3'5'-cyclic nucleotide phosphodiesterase
Homo sapiens, Harmonizome dataset InterPro Predicted Protein Domain Annotations

Link: https://www.ebi.ac.uk/interpro/entry/IPR023088
Set type: protein domain
Association: protein-protein domain associations by sequence similarity to domain signatures
Measurement: association by computational motif search

Genes (19):
PDE4C, PDE7A, PDE5A, PDE10A, PDE6B, PDE7B, PDE4B, PDE1A, PDE1C, PDE4A, PDE8A, PDE2A, PDE8B, PDE4D, PDE11A, PDE9A, PDE1B, PDE6A, PDE6C
